adverse
Homo sapiens, Harmonizome dataset GeneRIF Biological Term Annotations

Set type: biological term
Association: gene-biological term associations from literature-supported statements describing functions of genes
Measurement: association by literature curation

Genes (464):
IL9, MNDA, MIR133A1, NR1I2, ANPEP, ALK, BECN1, ANXA1, TCF7L2, MKI67, CDKN2C, HTR1A, ALDH1A1, HAVCR1, MME, TOP2A, ESR1, TSC1, PKM, PTP4A3, CDC25B, NPPB, PDLIM4, ADORA2A, SPARC,
PRDX4, FDCSP, MT-TL1, SHOX, VEGFC, TIMP3, NAT2, GNLY, ADIPOQ, HLA-A, OPRM1, GNAS, OXT, ITGAV, IGF1, BIRC5, ACE2, RUVBL1, MIR208A, CORIN, CCNE1, SERPING1, HSD11B1, KCNJ11, CSF3,
UGT1A9, CD68, EIF4EBP1, PCSK1, PDCD4, GDF15, FLI1, RBM3, CKS1B, TNFSF12, NAT1, AURKA, HLA-B, ERG, MIR101-1, RSF1, MZB1, CDKN2A, ERCC3, FGFR1, SLC25A4, STMN1, FLT3, HMOX1, DRD4,
B2M, WT1, BPI, SOAT1, TRPM8, PROZ, SPN, PON1, CAV1, BACE1, GRB7, NEDD4L, SERPINE1, ADRB1, MIR146A, LDLR, DISC1, GAPDH, EEF1D, HNF1A, BAP1, KRAS, KRT18, FLT1, CYP4A11,
FHIT, EZR, CRHR1, EIF2A, PPP3CA, IL13, TGFB1, NPPA, XBP1, IL1B, NELL1, IKZF1, AHRR, FRZB, PLK1, IFNL3, MCL1, PLAU, CFTR, DBH, CD24, C3, IGF1R, ADRB2, GSTT1,
CCL22, ROBO1, NES, MERTK, CCDC88A, HSPB1, MIR328, MAPK1, CAPN1, POLQ, MTOR, CA9, FABP4, HLA-C, TIMP2, CP, ARNT, RASA1, MTR, SRD5A2, ALB, CAMP, LPA, SKP2, OLR1,
SLCO1B1, CA4, PRKCE, SDHB, IL1RN, TNF, MIR337, SLC7A5, CD8A, LCN2, CTNNBIP1, CDKN1A, IGFBP3, DDAH1, PIK3CG, BMP2, HOXD13, TLR4, CNR1, NAMPT, VEGFA, SEC14L2, XRCC1, KIT, CD40LG,
CYP2C8, KDR, PROS1, NNMT, RING1, FOXP1, EZH2, COMT, ABCB1, ARID1A, EIF5A, TNNI3, FXN, BMP7, NPAT, FBXW7, PPARG, PROM1, MTRR, GH1, TCL1A, TPT1, MIR182, CCN2, MIR16-1,
BAD, TPO, MECP2, MIR125B1, MMP9, INS, SLC19A1, MIR125B2, HSP90AA1, FASTKD3, TET2, GCLC, PRKCD, SOAT2, HMGA1, STAT3, REG4, TNNT2, VCP, IL6R, KDM5D, ARHGAP26, GPX3, CYP2C9, TIMM17A,
CYP2D6, MVP, ANGPT2, BUB1B, TNFRSF11B, NOS3, GNB3, RETN, KRT8, CDX2, MUC2, MST1R, CTLA4, CHD5, PTGS1, CST3, RNASE3, TLR2, FCN2, KLK1, PGF, NKX2-1, BMP6, SLC6A4, TIMP4,
ITPA, IRS1, MICA, NEU2, LGALS9, HLA-DRB1, MYCN, FGF23, CXCL12, ITGB2, APOA5, NOD2, MIR101-2, CYP2C19, MET, CSNK1E, IL3RA, RUNX1, UGT1A1, OGT, CPOX, APOB, MIR155, CHRNA4, APOE,
IFNA1, DPYD, CHI3L1, CD81, IL7, LGALS13, CFLAR, CXCR4, S100B, BAALC, CRP, TP63, JAK2, CCR4, AMH, HIF1A, KIF6, PLA2G2A, SPP1, MIR222, CTH, ID1, BOK, ABCC1, KITLG,
CD163, CTNS, TPMT, LEP, ATG5, SCN5A, BAG1, MTHFR, APOC3, ABCC4, TNFSF11, ACKR3, SERPINH1, ERCC1, BCL2, PML, ZEB1, EDN1, AHSP, EGLN1, F7, MCPH1, IL10, PAEP, PTGIR,
CD44, CYP2B6, SLC7A8, ITGA5, LAMA1, CXCL8, BRCA2, MIF, TIMP1, HSD17B7, F2R, TP53BP2, GREM1, ERCC2, MMP3, HFE, MIR21, NOP16, ELAVL1, CYP19A1, RELA, SLC29A1, ITGB3, IL6ST, UBE2C,
CCND1, PHIP, CYP3A5, SLC2A1, CD38, CDK2AP1, IDH2, LGALS3, ENG, MIR221, SIM2, CCL13, ATM, PINX1, F5, GRK5, CDKN2B, CALCA, HSP90AB1, TRPV1, IDH1, SNCG, CCR5, UCP1, SF3B1,
ALDH3A1, DNMT3A, LGALS1, EPHB2, RARA, ERBB2, MDM2, NOTCH1, ACE, MPO, CD276, BCL6, CBL, CYP1A2, ADAMTS13, MEFV, ITGA2B, BMI1, NCAM1, PRKCB, NPM1, FGFR3, CTNNB1, HHEX, GCK,
FUT2, CD34, NPAS4, ANG, IGF2BP3, SS18, SELE, CCL2, IL18, HBA1, MAOA, CKM, ASIC1, HOMER1, HABP2, FCGR2A, MUC16, ESR2, KIR2DL3, GSTM1, IRF4, CHEK2, RPL30, TRPA1, ALDH2,
HTR2C, PTX3, IL17A, GSTP1, FGF21, PAPPA, ADRA2B, KCTD8, TYMS, BRAF, VWF, MIR17, VTN, ABCC2, CXCL16, MYC, ASXL1, AKT1, PTEN, GSTZ1, DRD2, BIRC6, RPS20, CDKN1B, SNAI2,
CYP2E1, GPT, MBL2, F2, PTGS2, NR5A1, EGFR, CD4, AHR, IL6, TP53, CYP3A4, NFKB1, PRG2
